# Arterial cells, Liver

Organism: Homo sapiens
Source: singleCellBase
Tissue: Liver

Markers, PMID 32181701 (11):
- APOD (apolipoprotein D)
- BCAN (brevican)
- CST3 (cystatin C)
- LHFPL3 (LHFPL tetraspan subfamily member 3)
- LRRC4C (leucine rich repeat containing 4C)
- NXPH1 (neurexophilin 1)
- PCDH15 (protocadherin related 15)
- PTPRZ1 (protein tyrosine phosphatase receptor type Z1)
- TIMP4 (TIMP metallopeptidase inhibitor 4)
- TNR (tenascin R)
- VCAN (versican)

Subtypes: Nervous arterial cells
Papers: A Multi-Omics Approach to Liver Diseases:Integration of Single Nuclei Transcriptomics with Proteomics and HiCap Bulk Data in Human Liver
